Organism: Saccharomyces cerevisiae S288C
Source: Saccharomyces Genome Database phenotype annotations

Genes whose perturbation gives this phenotype (1):
- ERG6 (sterol 24-C-methyltransferase): null, classical genetics, catechol (1.6mg/ml), 19.84-fold decrease in the levels of L-cysteinyl-glycine in the null mutant compared to a 16.22-fold PMID:38450166

Phenotype: chemical compound accumulation: decreased (L-cysteinylglycine)
Parent terms: is a chemical compound accumulation: decreased
